# abolished double-strand break repair via nonhomologous end joining

Organism: Schizosaccharomyces pombe
Source: PomBase single-locus phenotype annotations

A cellular process phenotype observed in the vegetative growth phase of the life cycle in which double-strand break repair via nonhomologous end joining (NHEJ) does not occur.

Genes whose perturbation gives this phenotype (3):
- lig4 (DNA repair ligase Lig4): lig4delta (deletion, Other) PMID:23188080
- pku70 (Ku domain protein Pku70): pku70delta (deletion, Other) PMID:23188080; pku70delta (deletion, reporter gene assay) PMID:17936710
- pku80 (Ku domain protein Pku80): pku80delta (deletion, Other) PMID:23188080

Identifier: FYPO:0005459
Synonyms: abolished double-strand break repair via NHEJ; abolished double-strand break repair via nonhomologous end joining during vegetative growth; double-strand break repair via nonhomologous end joining abolished
Parent terms: is a abnormal double-strand break repair during vegetative growth
